Organism: Homo sapiens
Source: miEAA, NPInter mature

microRNAs (13):
hsa-miR-4458, hsa-miR-6893-3p, hsa-miR-370-3p, hsa-miR-4500, hsa-miR-193b-3p, hsa-miR-196b-3p, hsa-miR-141-3p, hsa-miR-331-3p, hsa-miR-149-3p, hsa-miR-3064-3p, hsa-miR-200a-5p, hsa-miR-6504-3p, hsa-miR-491-3p

microRNA set: NONHSAG023021
